Organism: Homo sapiens
Source: Gene Ontology annotations
Aspect: molecular function
Evidence codes: IDA direct assay

Genes annotated directly (4):
- CYB5R3 (cytochrome b5 reductase 3): contributes to, IDA PMID:24500710
- CBS (cystathionine beta-synthase): enables, IDA PMID:24416422
- CYB5B (cytochrome b5 type B): contributes to, IDA PMID:24500710
- MTARC1 (mitochondrial amidoxime reducing component 1): contributes to, IDA PMID:24500710

GO term: nitrite reductase (NO-forming) activity
Catalysis of the reaction: nitric oxide + Fe(III)-[cytochrome c] + H2O = Fe(II)-[cytochrome c] + nitrite + 2 H+.
Identifier: GO:0050421
Synonyms: NO-forming nitrite reductase (cytochrome) activity; NO-forming nitrite reductase activity
Parent terms: is a oxidoreductase activity, acting on other nitrogenous compounds as donors, cytochrome as acceptor; is a nitrite reductase activity
